Phenotype: Gastrointestinal stroma tumor
Species: Homo sapiens
Database: Human Phenotype Ontology gene annotations
Identifier: HP:0100723
Synonyms: Gastrointestinal stroma tumour; Gastrointestinal stromal tumor; Gastrointestinal stromal tumour; GI stroma tumor; GI stroma tumour; GIST
Parent terms: is a Neoplasm of the gastrointestinal tract

Genes with this phenotype in their diseases (7):
- KIT (KIT proto-oncogene, receptor tyrosine kinase): gastrointestinal stromal tumor (OMIM:606764); Gastrointestinal stromal tumor (ORPHA:44890, very frequent)
- NF1 (neurofibromin 1): 17q11 microdeletion syndrome (ORPHA:97685, very rare)
- PDGFRA (platelet derived growth factor receptor alpha): polyps, multiple and recurrent inflammatory fibroid, gastrointestinal (OMIM:175510); Gastrointestinal stromal tumor (ORPHA:44890, very frequent)
- SDHA (succinate dehydrogenase complex flavoprotein subunit A): Carney triad (ORPHA:139411, very frequent); Carney-Stratakis syndrome (ORPHA:97286, very frequent); Gastrointestinal stromal tumor (ORPHA:44890, very frequent)
- SDHB (succinate dehydrogenase complex iron sulfur subunit B): Carney triad (ORPHA:139411, very frequent); gastrointestinal stromal tumor (OMIM:606764); Carney-Stratakis syndrome (ORPHA:97286, very frequent); 2 more
- SDHC (succinate dehydrogenase complex subunit C): Carney triad (ORPHA:139411, very frequent); gastrointestinal stromal tumor (OMIM:606764); Carney-Stratakis syndrome (ORPHA:97286, very frequent); 1 more
- SDHD (succinate dehydrogenase complex subunit D): Carney-Stratakis syndrome (ORPHA:97286, very frequent)
